Set: negative regulation of nuclear division
Species: Homo sapiens
Database: Harmonizome dataset GO Biological Process Annotations 2025
Description: Any process that stops, prevents, or reduces the frequency, rate or extent of nuclear division, the partitioning of the nucleus and its genetic information. (Gene Ontology, GO_0051784)
Link: http://amigo.geneontology.org/amigo/term/GO:0051784
Set type: biological process
Association: gene-biological process associations from curated gene annotations
Measurement: association by literature curation

Genes (11):
FBXO43, TOM1L1, CHEK1, AURKAIP1, NME6, DMRT1, BMP7, BMP4, NANOS2, TOM1L2, FBXO5
